# senescence-associated heterochromatin focus assembly

Organism: Homo sapiens
Source: miEAA, miRPathDB GO Biological process mature

microRNAs (10):
- hsa-let-7c-5p
- hsa-let-7g-5p
- hsa-miR-125b-5p
- hsa-miR-1297
- hsa-miR-16-5p
- hsa-miR-185-5p
- hsa-miR-196a-5p
- hsa-miR-196b-5p
- hsa-miR-26a-5p
- hsa-miR-296-3p
